neuron projection development
Mus musculus, Gene Ontology annotations

The process whose specific outcome is the progression of a neuron projection over time, from its formation to the mature structure. A neuron projection is any process extending from a neural cell, such as axons or dendrites (collectively called neurites).

Identifier: GO:0031175
Parent terms: is a plasma membrane bounded cell projection organization; part of neuron development
Child terms with annotated genes: dendrite development (160); neuron projection regeneration (37); neuron projection morphogenesis (558); inner ear receptor cell stereocilium organization (52); dendritic spine morphogenesis (22); axon development (457); neuron projection guidance (257); neuron projection fasciculation (27)
Aspect: biological process
Further genes annotated only to more specific terms: 634
Evidence codes: IBA biological aspect of ancestor; IDA direct assay; IEA electronic annotation; IGI genetic interaction; IMP mutant phenotype; ISO sequence orthology; ISS sequence or structural similarity; NAS non-traceable author statement

Genes annotated directly (115):
- Adcyap1 (adenylate cyclase activating polypeptide 1): involved in, ISS; IBA; ISO; IEA
- Adgrf1 (adhesion G protein-coupled receptor F1): acts upstream of or within, IDA PMID:27759003; IMP PMID:27759003 | involved in, IBA
- Ager (advanced glycosylation end product-specific receptor): involved in, IBA; ISO; IEA
- Alkbh1 (alkB homolog 1, histone H2A dioxygenase): acts upstream of or within, IDA PMID:16860792
- App (amyloid beta precursor protein): acts upstream of or within, IDA PMID:8083748
- Atcay (ATCAY kinesin light chain interacting caytaxin): involved in, IDA PMID:19861499; ISO; IEA
- Atg7 (autophagy related 7): acts upstream of or within, IMP (occurs in Purkinje cell; occurs in cerebellum) PMID:17726112
- Atp8a2 (ATPase, aminophospholipid transporter-like, class I, type 8A, member 2): acts upstream of or within, ISO
- Atxn10 (ataxin 10): involved in, IBA; IEA; ISO
- Bicdl1 (BICD family like cargo adaptor 1): involved in, IMP PMID:20360680
- Bloc1s1 (biogenesis of lysosomal organelles complex-1, subunit 1): involved in, NAS PMID:19546860
- Bloc1s2 (biogenesis of lysosomal organelles complex-1, subunit 2): involved in, NAS PMID:19546860
- Bloc1s3 (biogenesis of lysosomal organelles complex-1, subunit 3): involved in, NAS PMID:19546860
- Bloc1s4 (biogenesis of lysosomal organelles complex-1, subunit 4, cappuccino): involved in, NAS PMID:19546860
- Bloc1s5 (biogenesis of lysosomal organelles complex-1, subunit 5, muted): involved in, NAS PMID:19546860
- Bloc1s6 (biogenesis of lysosomal organelles complex-1, subunit 6, pallidin): involved in, IMP PMID:19546860
- Camsap1 (calmodulin regulated spectrin-associated protein 1): involved in, IEA; ISS; ISO
- Camsap2 (calmodulin regulated spectrin-associated protein family, member 2): involved in, IEA
- Camsap3 (calmodulin regulated spectrin-associated protein family, member 3): involved in, IEA
- Capzb (capping actin protein of muscle Z-line subunit beta): acts upstream of or within, IMP (occurs in hippocampal neuron) PMID:19806181
- Cd24a (CD24a antigen): acts upstream of or within, IDA (occurs in CNS neuron (sensu Vertebrata)) PMID:11283023; IMP (occurs in CNS neuron (sensu Vertebrata)) PMID:11283023
- Cd2ap (CD2-associated protein): acts upstream of or within, IMP PMID:27076424
- Cdc27 (cell division cycle 27): acts upstream of or within, IMP PMID:20716133
- Cdk16 (cyclin dependent kinase 16): acts upstream of or within, IMP PMID:20534669 | involved in, IMP PMID:21335063; IBA
- Chl1 (cell adhesion molecule L1-like): acts upstream of or within, IDA (occurs in neuron) PMID:10103075
- Clmn (calmin): acts upstream of or within, IMP PMID:22001116
- Cntn1 (contactin 1): acts upstream of or within, IGI with Cntn2 (occurs in neuron; occurs in dorsal root ganglion) PMID:19458237; IGI with Cntn2 (occurs in neuron; occurs in cerebellum) PMID:19458237; IGI with Cntnap1 (occurs in neuron; occurs in dorsal root ganglion) PMID:19458237; IGI with Cntnap1 (occurs in neuron; occurs in cerebellum) PMID:19458237; 2 more
- Cntn2 (contactin 2): acts upstream of or within, IGI with Cntn1 (occurs in neuron; occurs in dorsal root ganglion) PMID:19458237; IGI with Cntn1 (occurs in neuron; occurs in cerebellum) PMID:19458237; IGI with Cntnap2 (occurs in neuron; occurs in dorsal root ganglion) PMID:19458237; IGI with Cntnap2 (occurs in neuron; occurs in cerebellum) PMID:19458237; 2 more
- Cntnap1 (contactin associated protein-like 1): acts upstream of or within, IGI with Cntn1 (occurs in neuron; occurs in dorsal root ganglion) PMID:19458237; IGI with Cntn1 (occurs in neuron; occurs in cerebellum) PMID:19458237
- Cntnap2 (contactin associated protein-like 2): acts upstream of or within, IGI with Cntn2 (occurs in neuron; occurs in dorsal root ganglion) PMID:19458237; IGI with Cntn2 (occurs in neuron; occurs in cerebellum) PMID:19458237
- Cyfip1 (cytoplasmic FMR1 interacting protein 1): involved in, IMP PMID:27605705
- Cyfip2 (cytoplasmic FMR1 interacting protein 2): involved in, IMP PMID:27605705
- Dbndd2 (dysbindin domain containing 2): acts upstream of or within, IDA PMID:18096156
- Diaph1 (diaphanous related formin 1): involved in, IDA PMID:18572016
- Dtnbp1 (dystrobrevin binding protein 1): involved in, NAS PMID:19546860; ISS; IBA; ISO
- Ece1 (endothelin converting enzyme 1): involved in, IMP (occurs in sympathetic ganglion) PMID:24875861
- Edn1 (endothelin 1): involved in, IDA (occurs in sympathetic ganglion) PMID:24875861
- Edn2 (endothelin 2): involved in, IDA (occurs in sympathetic ganglion) PMID:24875861
- Edn3 (endothelin 3): involved in, IDA (occurs in sympathetic ganglion) PMID:24875861
- Ednra (endothelin receptor type A): involved in, IMP (occurs in sympathetic ganglion) PMID:24875861; IMP (occurs in sympathetic ganglion) PMID:30735130
- Efhd1 (EF hand domain containing 1): acts upstream of or within, IMP PMID:16336229
- Ehd1 (EH-domain containing 1): involved in, ISS; ISO; IEA
- Epha8 (Eph receptor A8): involved in, IDA PMID:15782114
- Errfi1 (ERBB receptor feedback inhibitor 1): acts upstream of or within, IMP PMID:16247031
- Ext1 (exostosin glycosyltransferase 1): acts upstream of or within, IMP (part of neuron development) PMID:21743013
- Flrt3 (fibronectin leucine rich transmembrane protein 3): involved in, IMP PMID:22405201; ISS; ISO; IEA
- Fshr (follicle stimulating hormone receptor): acts upstream of or within, IMP (occurs in neuron; occurs in sensory ganglion) PMID:12204217
- Galr2 (galanin receptor 2): acts upstream of or within, IDA (occurs in sensory neuron; occurs in dorsal root ganglion) PMID:12533601
- Gdnf (glial cell line derived neurotrophic factor): acts upstream of or within, ISO | involved in, ISS; IBA
- Gdpd5 (glycerophosphodiester phosphodiesterase domain containing 5): acts upstream of or within, IMP PMID:17275818
- Gprin1 (G protein-regulated inducer of neurite outgrowth 1): acts upstream of or within, IDA PMID:10480904 | involved in, IBA
- Hdgfl3 (HDGF like 3): involved in, IMP PMID:19237540
- Herc1 (HECT and RLD domain containing E3 ubiquitin protein ligase family member 1): acts upstream of or within, IMP (occurs in Purkinje cell; occurs in cerebellum) PMID:7891151
- Itgb1 (integrin beta 1 (fibronectin receptor beta)): acts upstream of or within, IMP PMID:19118221
- L1cam (L1 cell adhesion molecule): acts upstream of or within, IDA (occurs in CNS neuron (sensu Vertebrata)) PMID:11283023; IMP (occurs in CNS neuron (sensu Vertebrata)) PMID:11283023 | involved in, ISO
- Lama1 (laminin, alpha 1): acts upstream of or within, IDA PMID:19118221 | involved in, IEA
- Lamb1 (laminin B1): acts upstream of or within, IDA PMID:19118221 | involved in, ISS; IEA; ISO
- Lamb2 (laminin, beta 2): acts upstream of or within, IDA (occurs in neuron; occurs in dorsal root ganglion) PMID:20566382
- Lamc1 (laminin, gamma 1): acts upstream of or within, IDA PMID:19118221
- Lingo1 (leucine rich repeat and Ig domain containing 1): acts upstream of or within, IDA (occurs in dopaminergic neuron) PMID:17726113
- Lonrf2 (LON peptidase N-terminal domain and ring finger 2): acts upstream of or within, IMP (occurs in motor neuron) PMID:37474791 | involved in, IBA
- Lrp12 (low density lipoprotein-related protein 12): acts upstream of or within, IMP PMID:26639854; ISO PMID:26639854 | involved in, IEA
- Lyn (Lyn proto-oncogene, Src family tyrosine kinase): acts upstream of or within, IMP PMID:19118221 | involved in, IBA
- Map2 (microtubule-associated protein 2): involved in, IBA; IEA
- Matn2 (matrilin 2): acts upstream of or within, IDA PMID:19295126
- Mecp2 (methyl CpG binding protein 2): acts upstream of or within, IMP PMID:15345242
- Micall1 (microtubule associated monooxygenase, calponin and LIM domain containing -like 1): involved in, IMP PMID:23572513; ISO
- Micall2 (MICAL-like 2): involved in, IMP PMID:20008558; ISO
- Mrtfa (myocardin related transcription factor A): acts upstream of or within, IGI with Mrtfb PMID:20534669
- Mrtfb (myocardin related transcription factor B): acts upstream of or within, IGI with Mrtfa PMID:20534669
- Myh10 (myosin, heavy polypeptide 10, non-muscle): acts upstream of or within, IMP (occurs in neuron) PMID:15880105
- Ncam1 (neural cell adhesion molecule 1): acts upstream of or within, IGI with Fgfr1 (occurs in CNS neuron (sensu Vertebrata)) PMID:21389209
- Ncdn (neurochondrin): involved in, IDA PMID:18572016; IBA; IEA
- Nedd4 (neural precursor cell expressed, developmentally down-regulated 4): involved in, IBA; IEA
- Ngf (nerve growth factor): acts upstream of or within, IDA PMID:27655914 | involved in, ISO
- Nptxr (neuronal pentraxin receptor): involved in, IMP PMID:15673668
- Npy (neuropeptide Y): involved in, IEA
- Nrtn (neurturin): acts upstream of or within, ISO | involved in, IBA
- Ntrk1 (neurotrophic tyrosine kinase, receptor, type 1): acts upstream of or within, ISO PMID:27655914 | involved in, IEA
- Pdzd8 (PDZ domain containing 8): involved in, IDA PMID:32917905; IEA; ISO
- Phgdh (3-phosphoglycerate dehydrogenase): acts upstream of or within, IMP (occurs in glial cell) PMID:19114063
- Pou4f1 (POU domain, class 4, transcription factor 1): involved in, IDA PMID:8972215
- Ppp1r9a (protein phosphatase 1, regulatory subunit 9A): acts upstream of or within, ISO PMID:16525025
- Pqbp1 (polyglutamine binding protein 1): involved in, IMP PMID:23512658
- Prdm12 (PR domain containing 12): acts upstream of or within, ISO PMID:26005867
- Prickle1 (prickle planar cell polarity protein 1): involved in, IMP PMID:17868671; IBA
- Prickle2 (prickle planar cell polarity protein 2): acts upstream of or within, IMP PMID:19788910 | involved in, IMP PMID:17868671; IBA
- Psd (pleckstrin and Sec7 domain containing): involved in, IDA PMID:24261326
- Ptprm (protein tyrosine phosphatase receptor type M): involved in, ISS; IBA; IEA; ISO
- Rab13 (RAB13, member RAS oncogene family): involved in, ISS; ISO; IEA
- Rab35 (RAB35, member RAS oncogene family): involved in, IMP PMID:23572513
- Rac3 (Rac family small GTPase 3): acts upstream of or within, IDA PMID:16525025
- Rapgef2 (Rap guanine nucleotide exchange factor (GEF) 2): involved in, IMP PMID:23800469; IBA; IEA; ISO
- Rasgrf1 (RAS protein-specific guanine nucleotide-releasing factor 1): involved in, IDA PMID:17135267
- Rb1 (RB transcriptional corepressor 1): acts upstream of or within, IMP PMID:7958874 | involved in, IBA
- Rgma (repulsive guidance molecule family member A): acts upstream of or within, IMP PMID:26651291
- Runx3 (runt related transcription factor 3): acts upstream of or within, IMP (occurs in neuron; occurs in dorsal root ganglion) PMID:12352981
- Ryk (receptor-like tyrosine kinase): involved in, IMP PMID:15454084
- Sema7a (sema domain, immunoglobulin domain (Ig), and GPI membrane anchor, (semaphorin) 7A): acts upstream of or within, IMP (occurs in olfactory tract) PMID:12879062
- Sh3gl2 (SH3-domain GRB2-like 2): involved in, IMP PMID:21849472
- Slc38a8 (solute carrier family 38, member 8): acts upstream of or within, IMP PMID:37862028
- Slitrk1 (SLIT and NTRK-like family, member 1): acts upstream of or within, IMP PMID:36085162
- Snapin (SNAP-associated protein): involved in, NAS PMID:19546860
- Snx1 (sorting nexin 1): involved in, IDA PMID:24261326
- Srf (serum response factor): acts upstream of or within, IMP PMID:19357276
- Tbc1d23 (TBC1 domain family, member 23): involved in, IMP PMID:28823707
- Tbc1d24 (TBC1 domain family, member 24): acts upstream of or within, IMP PMID:30335140; ISO PMID:30335140 | involved in, ISO
- Tmem108 (transmembrane protein 108): involved in, IMP PMID:21849472; IMP PMID:27605705
- Ube4b (ubiquitination factor E4B): acts upstream of or within, IMP (occurs in CNS neuron (sensu Vertebrata)) PMID:16314518
- Uhmk1 (U2AF homology motif (UHM) kinase 1): involved in, IMP PMID:19015237
- Ulk1 (unc-51 like kinase 1): acts upstream of or within, IMP (occurs in granule cell; occurs in cerebellum) PMID:10624947 | involved in, ISS; ISO
- Vapa (vesicle-associated membrane protein, associated protein A): involved in, ISS; IBA; ISO; IEA
- Wasf1 (WASP family, member 1): involved in, IMP PMID:27605705
- Wdr47 (WD repeat domain 47): acts upstream of or within, IMP PMID:29078390
- Zfyve27 (zinc finger, FYVE domain containing 27): involved in, IDA PMID:32917905; ISS; IBA; ISO; 1 more

Genes annotated directly: involved in, ISS; ISO (4):
Cdk5, Cntn4, Unc5a, Cdk5r1

Genes annotated directly: involved in, ISO (32):
Apc, Cd44, Cntn3, Dock7, Fgfr1, Grin1, Hap1, Igf1r, Ikbkb, Il6, Lrp1, Mapk8, Mapk9, Nav2, Ndel1, Ngb, Nlgn1, Nrxn1, Palld, Pld2, Prmt1, Pten, Ptk2b, Scnn1b, Scnn1g,
Septin2, Shc1, Stx3, Tnc, Usp21, Wdr5, Wnt7b

Genes annotated directly: involved in, IBA (27):
- Alcam (activated leukocyte cell adhesion molecule)
- Artn (artemin)
- Cdh23 (cadherin related 23 (otocadherin))
- Cdnf (cerebral dopamine neurotrophic factor)
- Fry (FRY microtubule binding protein)
- Fryl (FRY like transcription coactivator)
- Gpm6a (glycoprotein m6a)
- Gprin2 (G protein regulated inducer of neurite outgrowth 2)
- Gprin3 (GPRIN family member 3)
- Map4 (microtubule-associated protein 4)
- Mapt (microtubule-associated protein tau)
- Nedd4l (neural precursor cell expressed, developmentally down-regulated gene 4-like)
- Ppp1r9b (protein phosphatase 1, regulatory subunit 9B)
- Pspn (persephin)
- Ptprg (protein tyrosine phosphatase receptor type G)
- Ptprk (protein tyrosine phosphatase receptor type K)
- Ptprt (protein tyrosine phosphatase receptor type T)
- Ptpru (protein tyrosine phosphatase receptor type U)
- Ptprz1 (protein tyrosine phosphatase receptor type Z, polypeptide 1)
- Rapgef6 (Rap guanine nucleotide exchange factor (GEF) 6)
- Samd14 (sterile alpha motif domain containing 14)
- Stmn1 (stathmin 1)
- Stmn2 (stathmin-like 2)
- Stmn3 (stathmin-like 3)
- Stmn4 (stathmin-like 4)
- Stmnd1 (stathmin domain containing 1)
- Tnxb (tenascin XB)

Genes annotated directly: involved in, IEA; ISO (5):
- Rock1 (Rho-associated coiled-coil containing protein kinase 1)
- Btg2 (BTG anti-proliferation factor 2)
- Ophn1 (oligophrenin 1)
- Apoe (apolipoprotein E)
- Lgi1 (leucine-rich repeat LGI family, member 1)

Genes annotated directly: involved in, ISS; IEA; ISO (7):
- Rab11a (RAB11A, member RAS oncogene family)
- Vrk1 (vaccinia related kinase 1)
- Myoc (myocilin)
- Tor1a (torsin family 1, member A (torsin A))
- Map1b (microtubule-associated protein 1B)
- Gsk3b (glycogen synthase kinase 3 beta)
- Ercc6 (excision repair cross-complementing rodent repair deficiency, complementation group 6)

Genes annotated directly: involved in, ISO; IEA (6):
- Areg (amphiregulin)
- Arfgef1 (ARF guanine nucleotide exchange factor 1)
- Cul4b (cullin 4B)
- Gfra1 (glial cell line derived neurotrophic factor family receptor alpha 1)
- Prnp (prion protein)
- Ucn (urocortin)
